Organism: Homo sapiens
Source: DisGeNET, all sources
Class: Disease or Syndrome

Score 0.3 or more (5):
- FDFT1 (farnesyl-diphosphate farnesyltransferase 1)
- VAMP2 (vesicle associated membrane protein 2)
- RNF13 (ring finger protein 13)
- PIGP (phosphatidylinositol glycan anchor biosynthesis class P)
- TRAPPC4 (trafficking protein particle complex subunit 4)

Score below 0.1, mostly text-mined (2):
- GRIN1 (glutamate ionotropic receptor NMDA type subunit 1)
- HECW2 (HECT, C2 and WW domain containing E3 ubiquitin protein ligase 2)

Disease: Visual Cortex Disorder
UMLS: C0234398
